Organism: Homo sapiens
Source: Enrichr library Azimuth 2023
Set type: marker genes of a cell type
Resource: https://azimuth.hubmapconsortium.org/

Genes (9):
- C1QA (complement C1q A chain)
- CCL13 (C-C motif chemokine ligand 13)
- CTSB (cathepsin B)
- F13A1 (coagulation factor XIII A chain)
- FCGR2A (Fc gamma receptor IIa)
- LGMN (legumain)
- MAF (MAF bZIP transcription factor)
- MS4A6A (membrane spanning 4-domains A6A)
- STAB1 (stabilin 1)

Set: Lung v1-L2-IGSF21+ Dendritic
